Organism: Homo sapiens
Source: miEAA, NPInter mature

microRNAs (9):
- hsa-miR-642a-5p
- hsa-miR-515-3p
- hsa-miR-519e-3p
- hsa-miR-19b-1-5p
- hsa-miR-1275
- hsa-miR-625-3p
- hsa-miR-675-3p
- hsa-miR-377-3p
- hsa-miR-19a-3p

microRNA set: ZNF469
